GO term: mannose biosynthetic process
Species: Candida parapsilosis CDC317
Database: Gene Ontology annotations
Description: The chemical reactions and pathways resulting in the formation of mannose, the aldohexose manno-hexose, the C-2 epimer of glucose.
Identifier: GO:0019307
Synonyms: mannose anabolism; mannose biosynthesis; mannose formation; mannose synthesis
Parent terms: is a mannose metabolic process; is a hexose biosynthetic process
Aspect: biological process
Evidence codes: IEA electronic annotation

Genes annotated directly (2):
- PMR1 (Ca(2+)/Mn(2+)-transporting P-type ATPase): acts upstream of or within, IEA
- VAN1 (Van1p): acts upstream of or within, IEA
